Guillouet-Gordon syndrome
Xenopus tropicalis, Alliance of Genome Resources disease annotations

A syndrome characterized by intellectual disability, speech delay, and/or motor delay of variable severity associated with variable combinations of craniofacial defects, anomalies of the extremities, and heart defects that has material basis in homozygous or compound heterozygous mutation in the MED16 gene on chromosome 19p13.

Identifier: DOID:0070794
Synonyms: GGNS
Parent terms: is a autosomal recessive disease; is a intellectual disability; is a syndrome; is a Language Development Disorders; is a Motor Disorders
Evidence codes: IEA electronic annotation

Associated genes (1):
- med16 (mediator complex subunit 16): implicated via orthology, IEA based on MED16 (Hsa)
